Organism: Homo sapiens
Source: Harmonizome dataset GO Biological Process Annotations 2023
Set type: biological process
Association: gene-biological process associations from curated gene annotations
Measurement: association by literature curation

Genes (113):
ABR ADRA2A ARFIP2 ARHGAP1 ARHGAP18 ARHGAP30 ARHGAP31 ARHGAP32 ARHGAP33 ARHGAP8 ARHGEF18 ARL3 ART4 BCR BRAP CCDC88A CCDC88C CCNA2 CDK2 CDKN1A CDKN2A CHP1 CNKSR2 CRKL DIRAS3
DOK2 DOK3 DOK4 DOK5 DOK6 ERAS FGF2 G3BP1 G3BP2 GNB1 GRAP GRAP2 GRB2 HACD3 HRAS IGF1 KRAS KRIT1 KSR1 MAPKAPK5 MRAS NF1 NRAS NTN1 NUCB1
NUCB2 ORC3 PARK7 PLCE1 PLD1 PLD2 PLK2 RAB18 RAB38 RAB6C RAC1 RALA RALB RALBP1 RALGDS RALGPS1 RALGPS2 RAPGEF1 RAPGEF2 RAPGEF3 RAPGEF4 RAPGEF5 RAPGEF6 RAPGEFL1 RASGEF1A
RASGEF1B RASGEF1C RASGRF1 RASGRF2 RASGRP1 RASGRP2 RASGRP3 RASGRP4 RASL10A RASSF1 RB1 RERG RGL1 RGL2 RGL3 RGL4 RGS19 RHEBL1 RHEBP1 RIN2 RIT1 RIT2 RRAD RRAGC RRAS
RRAS2 RUNDC3A SHOC2 SHTN1 SIAH2 SOS1 SOS2 TIAM1 TIAM2 TNK2 TP53 USP50 USP8

Gene list: small GTPase mediated signal transduction
Any series of molecular signals in which a small monomeric GTPase relays one or more of the signals. (Gene Ontology, GO_0007264)
Link: http://amigo.geneontology.org/amigo/term/GO_0007264
